Organism: Homo sapiens
Source: Enrichr library PFOCR Pathways 2023
Set type: genes read from a pathway figure of a published paper
Resource: https://pfocr.wikipathways.org/

Genes (10):
- HHEX (hematopoietically expressed homeobox)
- DDB1 (damage specific DNA binding protein 1)
- RYR3 (ryanodine receptor 3)
- INS (insulin)
- UCN3 (urocortin 3)
- CUL4B (cullin 4B)
- EZH2 (enhancer of zeste 2 polycomb repressive complex 2 subunit)
- INS2
- SST (somatostatin)
- GAA (alpha glucosidase)

Gene list: PMC7909827 F3
Study: PMC7909827
